late endosome to vacuole transport via multivesicular body sorting pathway
Dictyostelium discoideum, Gene Ontology annotations

The directed movement of substances from endosomes to vacuoles by a pathway in which molecules are sorted into multivesicular bodies, which then fuse with the vacuole.

Identifier: GO:0032511
Synonyms: endosome to vacuole transport via MVB sorting pathway
Parent terms: is a endosome transport via multivesicular body sorting pathway; is a late endosome to vacuole transport
Child terms with annotated genes: protein transport to vacuole involved in ubiquitin-dependent protein catabolic process via the multivesicular body sorting pathway (6)
Aspect: biological process
Evidence codes: IBA biological aspect of ancestor; IEA electronic annotation

Genes annotated directly (1):
- vta1 (hypothetical protein): involved in, IEA; IBA

Genes annotated directly: involved in, IBA (4):
DG1039, vps20, vps32, vps60

Further genes annotated to more specific terms (6):
vps28, vps36, tom1, alxA, vps25, vps22
